# positive regulation of miRNA metabolic process

Organism: Mus musculus
Source: Gene Ontology annotations
Aspect: biological process
Evidence codes: IEA electronic annotation; IMP mutant phenotype; ISO sequence orthology

Any process that activates or increases the frequency, rate or extent of miRNA metabolic process.

Genes annotated directly (4):
- Nfkb1 (nuclear factor of kappa light polypeptide gene enhancer in B cells 1, p105): involved in, IEA; ISO
- Hras (Hras proto-oncogene, GTPase): involved in, IEA; ISO
- Dicer1 (dicer 1, ribonuclease type III): acts upstream of or within, IMP PMID:20975942
- Rela (Rela proto-oncogene, NFKB subunit): involved in, IEA; ISO

Further genes annotated to more specific terms (61):
- Agt (angiotensinogen)
- Apln (apelin)
- Ar (androgen receptor)
- Atoh8 (atonal bHLH transcription factor 8)
- Bmp2 (bone morphogenetic protein 2)
- Bmp4 (bone morphogenetic protein 4)
- Bmpr1a (bone morphogenetic protein receptor, type 1A)
- Ctcf (CCCTC-binding factor)
- Egfr (epidermal growth factor receptor)
- Egr1 (early growth response 1)
- Ets1 (Ets proto-oncogene 1, transcription factor)
- Fos (Fos proto-oncogene, AP-1 transcription factor subunit)
- Fosl1 (fos-like antigen 1)
- Foxo3 (forkhead box O3)
- Gata2 (GATA binding protein 2)
- Gata3 (GATA binding protein 3)
- Gata4 (GATA binding protein 4)
- Gnl3 (guanine nucleotide binding protein nucleolar 3)
- Hif1a (hypoxia inducible factor 1, alpha subunit)
- Il10 (interleukin 10)
- Il6 (interleukin 6)
- Jun (Jun proto-oncogene, AP-1 transcription factor subunit)
- Klf4 (Kruppel-like transcription factor 4 (gut))
- Lin28b (lin-28 homolog B)
- Mrtfa (myocardin related transcription factor A)
- Mrtfb (myocardin related transcription factor B)
- Myb (Myb proto-oncogene, transcription factor)
- Myc (Myc proto-oncogene, bHLH transcription factor)
- Myocd (myocardin)
- Ngfr (nerve growth factor receptor (TNFR superfamily, member 16))
- Notch2 (notch 2)
- Notch3 (notch 3)
- Nr1h2 (nuclear receptor subfamily 1, group H, member 2)
- Nr2f1 (nuclear receptor subfamily 2, group F, member 1)
- Nr3c1 (nuclear receptor subfamily 3, group C, member 1)
- Pax6 (paired box 6)
- Pdgfb (platelet derived growth factor subunit B)
- Pnpt1 (polyribonucleotide nucleotidyltransferase 1)
- Pparg (peroxisome proliferator activated receptor gamma)
- Prl (prolactin)
- Ptger3 (prostaglandin E receptor 3 (subtype EP3))
- Smad1 (SMAD family member 1)
- Smad3 (SMAD family member 3)
- Smad4 (SMAD family member 4)
- Smad6 (SMAD family member 6)
- Smarca4 (SWI/SNF related, matrix associated, actin dependent regulator of chromatin, subfamily a, member 4)
- Spi1 (Spi-1 proto-oncogene)
- Srebf1 (sterol regulatory element binding transcription factor 1)
- Srebf2 (sterol regulatory element binding factor 2)
- Srf (serum response factor)
- Stat3 (signal transducer and activator of transcription 3)
- Tead1 (TEA domain family member 1)
- Tert (telomerase reverse transcriptase)
- Tgfb1 (transforming growth factor, beta 1)
- Tgfb2 (transforming growth factor, beta 2)
- Tgfbr1 (transforming growth factor, beta receptor I)
- Tnf (tumor necrosis factor)
- Trp53 (transformation related protein 53)
- Wt1 (WT1 transcription factor)
- Zc3h12a (zinc finger CCCH type containing 12A)
- Zswim8 (zinc finger SWIM-type containing 8)

Identifier: GO:2000630
Synonyms: positive regulation of microRNA metabolic process
Parent terms: is a positive regulation of RNA metabolic process; is a regulation of miRNA metabolic process
Regulates: positively regulates miRNA metabolic process
Child terms with annotated genes: positive regulation of miRNA transcription (58); positive regulation of miRNA catabolic process (4)
